# CA2

Organism: Homo sapiens
Source: miEAA, NPInter precursor

microRNAs (2):
hsa-mir-99b hsa-mir-26a-1
